Organism: Homo sapiens
Source: Harmonizome dataset DisGeNET Gene-Disease Associations
Set type: disease
Association: gene-disease associations curated from genetic association studies
Measurement: genetic association by data aggregation from genome-wide association and other genetic association studies

Genes (130):
- ACTB (actin beta)
- ACTR2 (actin related protein 2)
- APOA1 (apolipoprotein A1)
- APOD (apolipoprotein D)
- AR (androgen receptor)
- ATP8B4 (ATPase phospholipid transporting 8B4 (putative))
- BDNF (brain derived neurotrophic factor)
- BRCA1 (BRCA1 DNA repair associated)
- CASP12 (caspase 12 (gene/pseudogene))
- CASP3 (caspase 3)
- CAT (catalase)
- CCL3 (C-C motif chemokine ligand 3)
- CCL5 (C-C motif chemokine ligand 5)
- CCNB1 (cyclin B1)
- CD274 (CD274 molecule)
- CDC42 (cell division cycle 42)
- CDKN2A (cyclin dependent kinase inhibitor 2A)
- CHGA (chromogranin A)
- CRP (C-reactive protein)
- CTDSP1 (CTD small phosphatase 1)
- CTLA4 (cytotoxic T-lymphocyte associated protein 4)
- CXCL10 (C-X-C motif chemokine ligand 10)
- CXCL12 (C-X-C motif chemokine ligand 12)
- CYP1B1 (cytochrome P450 family 1 subfamily B member 1)
- CYP2C19 (cytochrome P450 family 2 subfamily C member 19)
- DLG4 (discs large MAGUK scaffold protein 4)
- EBF1 (EBF transcription factor 1)
- EDNRA (endothelin receptor type A)
- EGF (epidermal growth factor)
- EGFR (epidermal growth factor receptor)
- ENO2 (enolase 2)
- EPHB2 (EPH receptor B2)
- ERBB2 (erb-b2 receptor tyrosine kinase 2)
- ESRRA (estrogen related receptor alpha)
- FAS (Fas cell surface death receptor)
- FCGR3A (Fc gamma receptor IIIa)
- FOXO1 (forkhead box O1)
- FOXO3 (forkhead box O3)
- GAD1 (glutamate decarboxylase 1)
- GCG (glucagon)
- GDF1 (growth differentiation factor 1)
- GLI1 (GLI family zinc finger 1)
- GNAO1 (G protein subunit alpha o1)
- GPNMB (glycoprotein nmb)
- GPX3 (glutathione peroxidase 3)
- HLA-DQA1 (major histocompatibility complex, class II, DQ alpha 1)
- HLA-DQB1 (major histocompatibility complex, class II, DQ beta 1)
- HLA-DQB2 (major histocompatibility complex, class II, DQ beta 2)
- HLA-DRB1 (major histocompatibility complex, class II, DR beta 1)
- HSPA1B (heat shock protein family A (Hsp70) member 1B)
- ICOSLG (inducible T cell costimulator ligand)
- IDS (iduronate 2-sulfatase)
- IFNA1 (interferon alpha 1)
- IFNA13 (interferon alpha 13)
- IFNG (interferon gamma)
- IGF1R (insulin like growth factor 1 receptor)
- IGF2R (insulin like growth factor 2 receptor)
- IGFBP4 (insulin like growth factor binding protein 4)
- IL10 (interleukin 10)
- IL16 (interleukin 16)
- IL17A (interleukin 17A)
- IL1RN (interleukin 1 receptor antagonist)
- IL2 (interleukin 2)
- IL23A (interleukin 23 subunit alpha)
- IL2RA (interleukin 2 receptor subunit alpha)
- IL4 (interleukin 4)
- IL6 (interleukin 6)
- IRS1 (insulin receptor substrate 1)
- KDM2A (lysine demethylase 2A)
- KLK3 (kallikrein related peptidase 3)
- MAPK1 (mitogen-activated protein kinase 1)
- MAPK3 (mitogen-activated protein kinase 3)
- MC2R (melanocortin 2 receptor)
- MGMT (O-6-methylguanine-DNA methyltransferase)
- MLH1 (mutL homolog 1)
- MMP9 (matrix metallopeptidase 9)
- MPO (myeloperoxidase)
- MRC1 (mannose receptor C-type 1)
- MSH2 (mutS homolog 2)
- NCF1 (neutrophil cytosolic factor 1)
- NPEPPS (aminopeptidase puromycin sensitive)
- NPTX1 (neuronal pentraxin 1)
- NRP1 (neuropilin 1)
- ODC1 (ornithine decarboxylase 1)
- OPRM1 (opioid receptor mu 1)
- PCSK7 (proprotein convertase subtilisin/kexin type 7)
- PDCD1LG2 (programmed cell death 1 ligand 2)
- PDE4A (phosphodiesterase 4A)
- PDGFRA (platelet derived growth factor receptor alpha)
- PIK3CA (phosphatidylinositol-4,5-bisphosphate 3-kinase catalytic subunit alpha)
- PIK3CB (phosphatidylinositol-4,5-bisphosphate 3-kinase catalytic subunit beta)
- PIK3CD (phosphatidylinositol-4,5-bisphosphate 3-kinase catalytic subunit delta)
- PIK3CG (phosphatidylinositol-4,5-bisphosphate 3-kinase catalytic subunit gamma)
- PLAG1 (PLAG1 zinc finger)
- POMC (proopiomelanocortin)
- PPP1R13L (protein phosphatase 1 regulatory subunit 13 like)
- PROS1 (protein S)
- PRTN3 (proteinase 3)
- PSAT1 (phosphoserine aminotransferase 1)
- PSG1 (pregnancy specific beta-1-glycoprotein 1)
- PSG2 (pregnancy specific beta-1-glycoprotein 2)
- PSG7 (pregnancy specific beta-1-glycoprotein 7)
- PSG8 (pregnancy specific beta-1-glycoprotein 8)
- PTOV1 (PTOV1 extended AT-hook containing adaptor protein)
- PTPN22 (protein tyrosine phosphatase non-receptor type 22)
- RETN (resistin)
- RNH1 (ribonuclease/angiogenin inhibitor 1)
- RPE (ribulose-5-phosphate-3-epimerase)
- SBF2 (SET binding factor 2)
- SCPEP1 (serine carboxypeptidase 1)
- SHC3 (SHC adaptor protein 3)
- SLC50A1 (solute carrier family 50 member 1)
- SLC5A8 (solute carrier family 5 member 8)
- SNCA (synuclein alpha)
- SOD1 (superoxide dismutase 1)
- SPP1 (secreted phosphoprotein 1)
- SREBF1 (sterol regulatory element binding transcription factor 1)
- STAT1 (signal transducer and activator of transcription 1)
- SYCP1 (synaptonemal complex protein 1)
- TCIRG1 (T cell immune regulator 1, ATPase H+ transporting V0 subunit a3)
- TEAD1 (TEA domain transcription factor 1)
- TERT (telomerase reverse transcriptase)
- TGFB3 (transforming growth factor beta 3)
- TNC (tenascin C)
- TNF (tumor necrosis factor)
- TTR (transthyretin)
- UCN3 (urocortin 3)
- VDR (vitamin D receptor)
- VEGFA (vascular endothelial growth factor A)
- VKORC1 (vitamin K epoxide reductase complex subunit 1)

Set: Sveinsson Chorioretinal Atrophy
Link: https://www.disgenet.org/browser/0/1/0/C1862382
